# glucosylceramide biosynthetic process

Organism: Homo sapiens
Source: miEAA, miRPathDB GO Biological process mature

microRNAs (1):
- hsa-miR-128-3p
